Organism: Sus scrofa
Source: Gene Ontology annotations
Aspect: biological process
Evidence codes: IBA biological aspect of ancestor; IEA electronic annotation

Genes annotated directly (3):
- A0A287AMB0: involved in, IBA
- TMBIM6 (transmembrane BAX inhibitor motif containing 6): involved in, IBA; IEA
- TPT1 (tumor protein, translationally-controlled 1): involved in, IBA

Genes annotated directly: involved in, IEA (7):
NR4A2, GATA4, KDSR, WNT16, MAZ, PPEF2, MAPK8IP2

Further genes annotated to more specific terms (97):
ACKR3, AR, ATAD5, ATF4, BCL2L1, BCL2L12, BIRC6, BOK, BRCA1, CCAR2, CD44, CD74, CDKN2D, CFLAR, CKMT1A, CLU, CREB3, CSF2, CTNNB1, CXCL12, DDIAS, DDX3X, DNAJA1, EPO, FAIM2,
FGG, FXN, FZD1, G2E3, GATA1, GDNF, GHITM, GRINA, HERPUD1, HGF, HIF1A, HMGB2, HMOX1, HSPB1, HTT, HYOU1, ICAM1, IFI6, IGF1, IL10, ITGAV, KDM1A, LRRK2, MARCHF7, MDM2,
MIF, MMP9, MPV17L, NFE2L2, NME5, NONO, NRP1, PARL, PEA15, PINK1, PLAUR, PPIA, PRELID1, PRKN, PSMD10, PSME3, PTGS2, PTPN1, RACK1, RELA, RIPK1, RNF34, SCG2, SELENOS, SERPINE1,
SFRP2, SH3RF1, SIAH2, SLC25A5, SLC35F6, SNAI1, SNAI2, SOD2, SRC, SYVN1, TERT, TGFBR1, TMBIM1, TMEM14A, TMEM161A, TNF, TNFAIP3, TRIM32, UNC5B, URI1, WNT1, XBP1

GO term: negative regulation of apoptotic signaling pathway
Any process that stops, prevents or reduces the frequency, rate or extent of apoptotic signaling pathway.
Identifier: GO:2001234
Synonyms: negative regulation of apoptotic signalling pathway
Parent terms: is a negative regulation of signal transduction; is a negative regulation of apoptotic process; is a regulation of apoptotic signaling pathway
Regulates: negatively regulates apoptotic signaling pathway
Child terms with annotated genes: negative regulation of release of cytochrome c from mitochondria (8); negative regulation of mitochondrial outer membrane permeabilization involved in apoptotic signaling pathway (6); negative regulation of extrinsic apoptotic signaling pathway (35); negative regulation of intrinsic apoptotic signaling pathway (54)
